Xenopsylla cheopis: curated Gene Ontology annotations
Source: UniProt-GOA
Evidence codes: IDA direct assay

venom-mediated inhibition of voltage-gated sodium channel activity (biological process, GO:0044493)
- A2IAD2 (Salivary protein FS50): involved in, IDA PMID:29912729; involved in, IDA PMID:27819327

venom-mediated perturbation of voltage-gated potassium channel activity (biological process, GO:0044559)
- A2IAD0 (Salivary protein FS48): involved in, IDA PMID:33864815; involved in, IDA PMID:34919963; involved in, IDA PMID:36692462

integrin binding (molecular function, GO:0005178)
- A2IA78 (Salivary protein FS145): enables, IDA PMID:38211910

phosphatase activity (molecular function, GO:0016791)
- A2IA89 (Acid phosphatase-like protein XcAP-1): NOT enables, IDA PMID:38110569
- A2IA93 (Acid phosphatase-like protein XcAP-2): NOT enables, IDA PMID:38110569
- A2IA90 (Acid phosphatase-like protein XcAP-3): NOT enables, IDA PMID:38110569

potassium channel inhibitor activity (molecular function, GO:0019870)
- A2IAD0: enables, IDA PMID:34919963; enables, IDA PMID:36692462; enables, IDA PMID:33864815

sodium channel inhibitor activity (molecular function, GO:0019871)
- A2IAD2: enables, IDA PMID:29912729; enables, IDA PMID:27819327
